GO term: positive regulation of post-embryonic development
Species: Aspergillus nidulans FGSC A4
Database: Gene Ontology annotations
Description: Any process that activates or increases the frequency, rate or extent of post-embryonic development. Post-embryonic development is defined as the process whose specific outcome is the progression of the organism over time, from the completion of embryonic development to the mature structure.
Identifier: GO:0048582
Synonyms: up regulation of post-embryonic development; up-regulation of post-embryonic development; upregulation of post-embryonic development
Parent terms: is a regulation of post-embryonic development; is a positive regulation of developmental process; is a positive regulation of multicellular organismal process
Regulates: positively regulates post-embryonic development
Aspect: biological process
Evidence codes: IEA electronic annotation

Genes annotated directly (1):
- flbD (protein flbD): involved in, IEA
